# cardiolipin biosynthetic process (GO:0032049)

Organism: Mus musculus
Source: miEAA, GO Annotations indirect mature

microRNAs (9):
mmu-miR-7b-5p mmu-miR-804 mmu-miR-706 mmu-miR-9-5p mmu-miR-3082-5p mmu-miR-1195 mmu-miR-665-3p mmu-miR-15a-5p mmu-miR-3089-5p
